neurotransmitter receptor transport to postsynaptic membrane (GO:0098969)
Homo sapiens, miEAA, GO Annotations indirect mature

microRNAs (33):
hsa-miR-124-3p hsa-miR-146a-3p hsa-miR-146b-3p hsa-miR-2276-5p hsa-miR-26b-5p hsa-miR-301a-5p hsa-miR-301b-5p hsa-miR-3173-5p hsa-miR-3183 hsa-miR-3194-5p hsa-miR-3921 hsa-miR-3978 hsa-miR-4308 hsa-miR-4427 hsa-miR-4469 hsa-miR-4653-5p hsa-miR-4680-3p hsa-miR-4723-3p hsa-miR-4768-3p hsa-miR-5187-3p hsa-miR-642a-5p hsa-miR-665 hsa-miR-6769b-3p hsa-miR-6799-3p hsa-miR-6817-3p
hsa-miR-6858-3p hsa-miR-6873-3p hsa-miR-6892-3p hsa-miR-7110-3p hsa-miR-7976 hsa-miR-874-3p hsa-miR-875-3p hsa-miR-92a-3p
